Gene set: actin filament binding (GO:0051015)
Species: Drosophila melanogaster
Database: FlyEnrichr library GO Molecular Function 2018
Set type: genes annotated to a Gene Ontology molecular function

Genes (34):
Abp1, Actn, Arpc1, Arpc2, Arpc3A, Arpc3B, Arpc5, bif, bt, CG10984, cpa, cpb, dachs, f, Fim, flr, FRG1, Hip1, hts, jar, Mhcl, Msp300, pod1, psidin, sals,
Shroom, sn, Spn, Tm1, Tm2, twf, Unc-115a, Vrp1, WASp
